Organism: Homo sapiens
Source: HGNC gene groups

Members (44):
- KLK8 (kallikrein related peptidase 8)
- KLK6 (kallikrein related peptidase 6)
- HTRA2 (HtrA serine peptidase 2)
- PRSS33 (serine protease 33)
- LONP1 (lon peptidase 1, mitochondrial)
- PRSS57 (serine protease 57)
- PRSS2 (serine protease 2)
- PRSS53 (serine protease 53)
- KLK4 (kallikrein related peptidase 4)
- PRSS56 (serine protease 56)
- PRSS37 (serine protease 37)
- PRSS41 (serine protease 41)
- KLK7 (kallikrein related peptidase 7)
- PRSS54 (serine protease 54)
- PRSS16 (serine protease 16)
- PRSS36 (serine protease 36)
- PRSS38 (serine protease 38)
- PRSS23 (serine protease 23)
- PRSS45P (serine protease 45, pseudogene)
- PRSS8 (serine protease 8)
- PRSS44P (serine protease 44, pseudogene)
- ENDOU (endonuclease, poly(U) specific)
- PRSS58 (serine protease 58)
- PRSS47P (serine protease 47, pseudogene)
- STEAP1 (STEAP family member 1)
- PRSS12 (serine protease 12)
- PRSS55 (serine protease 55)
- MASP1 (MBL associated serine protease 1)
- PRSS46P (serine protease 46, pseudogene)
- PRSS42P (serine protease 42, pseudogene)
- PRSS35 (serine protease 35)
- PRSS43P (serine protease 43, pseudogene)
- PRSS1 (serine protease 1)
- PRSS21 (serine protease 21)
- KLK11 (kallikrein related peptidase 11)
- PRSS30P (serine protease 30, pseudogene)
- PRSS27 (serine protease 27)
- PRSS22 (serine protease 22)
- TPSG1 (tryptase gamma 1)
- PRSS29P (serine protease 29, pseudogene)
- PRSS50 (serine protease 50)
- PRSS3 (serine protease 3)
- HTRA1 (HtrA serine peptidase 1)
- PRSS48 (serine protease 48)

Further genes annotated to more specific terms (18):
TMPRSS3 TMPRSS11F TMPRSS4 TMPRSS2 ST14 TMPRSS7 TMPRSS13 TMPRSS12 TMPRSS11E HPN TMPRSS15 TMPRSS5 TMPRSS11B TMPRSS9 TMPRSS11D TMPRSS11A TMPRSS6 CORIN

Gene group: Serine proteases (PRSS)
Serine proteases (or serine endopeptidases) are enzymes that cleave peptide bonds in proteins, in which serine serves as the nucleophilic amino acid at the (enzyme's) active site.
Identifier: HGNC group 738
Child terms with annotated genes: Type II transmembrane serine proteases (18)
